GO term: prephenate(2-) biosynthetic process
Species: Arabidopsis thaliana
Database: Gene Ontology annotations
Description: The chemical reactions and pathways resulting in the formation of prephenate(2-).
Identifier: GO:1901747
Synonyms: prephenate anabolism; prephenate biosynthesis; prephenate formation; prephenate synthesis; prephenate(2-) anabolism; prephenate(2-) biosynthesis
Parent terms: is a dicarboxylic acid biosynthetic process
Aspect: biological process
Evidence codes: IDA direct assay; IEA electronic annotation

Genes annotated directly (3):
- CM1 (chorismate mutase 1): involved in, IDA PMID:25160622; IEA
- CM2 (chorismate mutase 2): involved in, IDA PMID:25160622; IEA
- CM3 (chorismate mutase 3): involved in, IDA PMID:25160622; IEA
